# growth hormone insensitivity syndrome with immune dysregulation 2

Organism: Drosophila melanogaster
Source: Alliance of Genome Resources disease annotations
Evidence codes: IEA electronic annotation

A syndrome that is characterized by short stature due to insensitivity to growth hormone and that has material basis in heterozygous mutation in the STAT5B gene on chromosome 17q21.

Associated genes (1):
- Stat92E (Signal-transducer and activator of transcription protein at 92E): implicated via orthology, IEA based on STAT5B (Hsa)

Identifier: DOID:0080837
Synonyms: GHISID2; growth hormone insensitivity syndrome with immune dysregulation 2, autosomal dominant; growth hormone insensitivity with immune dysregulation 2; growth hormone insensitivity with immune dysregulation 2, autosomal dominant
Parent terms: is a autosomal dominant disease; is a Growth Hormone Insensitivity with Immune Dysregulation
